Set: neuron development variant
Species: Caenorhabditis elegans
Database: WormEnrichr library Phenotype AutoRIF Predicted zscore
Set type: genes predicted for the term from their co-expression with genes already linked to it

Genes (200):
unc-68, cfi-1, F32B5.7, acy-1, jph-1, acy-3, hda-4, W01C8.5, dip-2, klc-2, H11E01.3, blmp-1, cdh-1, rrc-1, chts-1, ddr-2, lrp-2, exc-7, F26F12.3, egl-44, egl-19, tpa-1, R03H10.2, Y43F8C.3, hlh-30,
dnbp-1, unc-112, unc-51, lrk-1, unc-82, unc-44, unc-73, slo-1, tag-278, rig-3, egl-30, F14B8.5, gid-2, unc-16, ZK287.1, rga-9, ttx-1, shn-1, uig-1, eps-8, ttyh-1, lev-10, ten-1, toca-1, unc-70,
egl-8, syg-1, lam-2, F25F8.1, scd-1, C06B8.7, deb-1, igcm-1, unc-104, nhr-3, syg-2, Y67D8C.9, chd-7, cdh-9, spv-1, lrch-1, sma-9, tln-1, rhgf-1, unc-83, wdr-62, wdfy-3, spc-1, pitp-1, klp-4,
mig-15, miz-1, bam-2, unc-13, jac-1, clec-78, aat-3, unc-53, gogo-1, ncam-1, gldi-9, B0198.3, che-3, hif-1, unc-18, dgk-1, hum-4, unc-33, lin-17, dre-1, F46H5.4, lad-2, sax-3, Y64G10A.7, ptrn-1,
hlb-1, plx-2, C11E4.6, rbc-1, F47G4.4, unc-79, gpb-1, egl-10, unc-10, unc-36, pat-2, zfp-1, F43B10.1, fmi-1, rsf-1, Y39G10AR.11, cpna-5, bug-1, fln-2, zag-1, lin-59, syd-2, nsy-1, zfh-2, vab-3,
rpm-1, F10G8.8, aex-3, gbb-1, ptp-3, fdgt-1, jmjd-3.1, apl-1, F11D5.1, alg-1, atgp-1, set-19, F33G12.6, Y75B8A.6, plc-1, unc-80, T23F2.2, fmil-1, rig-1, attf-4, apa-2, C34F6.10, ctbp-1, F54E4.3, ddr-1,
sup-37, ebax-1, mrp-1, K09F5.6, max-1, F54C8.6, vab-10, myrf-2, mpz-1, frm-3, F28E10.1, mig-6, syd-1, K05F1.6, unc-5, ptp-1, inx-1, nrx-1, lin-14, ldb-1, frm-5.1, bicd-1, nlr-1, madd-2, W03G11.4,
cdh-3, ajm-1, ephx-1, cla-1, dlg-1, mig-39, clc-8, dep-1, crb-1, let-805, mig-10, daf-3, unc-2, magi-1, T28D6.4, tub-2, kpc-1, unc-41, zoo-1, tmem-24, sad-1, C02B10.3, dys-1, unc-6, grdn-1
